# muscle cell migration (GO:0014812)

Organism: Rattus norvegicus
Source: miEAA, GO Annotations indirect mature

microRNAs (1):
rno-miR-34a-5p
